Organism: Mus musculus
Source: Enrichr library MGI Mammalian Phenotype Level 4 2024
Set type: genes associated with a phenotype
Resource: http://www.informatics.jax.org/

Genes (11):
- Map3k8 (mitogen-activated protein kinase kinase kinase 8)
- Muc2 (mucin 2)
- Esr2 (estrogen receptor 2 (beta))
- Atp5if1 (ATP synthase inhibitory factor subunit 1)
- Dcc (DCC netrin 1 receptor)
- Hprt1 (hypoxanthine phosphoribosyltransferase 1)
- Tgfb2 (transforming growth factor, beta 2)
- Mir139 (microRNA 139)
- Tgfb3 (transforming growth factor, beta 3)
- Sting1 (stimulator of interferon response cGAMP interactor 1)
- Trp53 (transformation related protein 53)

Set: Decreased Enterocyte Apoptosis MP:0014234
